Organism: Homo sapiens
Source: miEAA, NPInter mature

microRNAs (16):
- hsa-miR-425-5p
- hsa-miR-892c-3p
- hsa-miR-424-5p
- hsa-miR-503-3p
- hsa-miR-455-3p
- hsa-miR-4676-3p
- hsa-miR-195-3p
- hsa-miR-340-3p
- hsa-miR-6835-3p
- hsa-miR-149-3p
- hsa-miR-497-3p
- hsa-miR-186-3p
- hsa-miR-15b-5p
- hsa-miR-452-3p
- hsa-miR-16-1-3p
- hsa-miR-670-3p

microRNA set: ARMC10
